Curated Gene Ontology annotations of one organism
Evidence codes: EXP inferred from experiment

extracellular region (cellular component, GO:0005576)
- Q4ZFU2 (Dermonecrotic toxin LarSicTox-alphaIB2bi): located in, EXP PMID:22561243

Organism: Loxosceles arizonica
